Organism: Rattus norvegicus
Source: Gene Ontology annotations
Aspect: biological process
Evidence codes: IEA electronic annotation; ISO sequence orthology

Genes annotated directly (1):
- Mfsd1 (major facilitator superfamily domain containing 1): involved in, IEA; ISO

GO term: dipeptide transmembrane transport from lysosomal lumen to cytosol
The directed movement of dipeptide from the lysosomal lumen across the lysosomal membrane and into the cytosol.
Identifier: GO:0141204
Synonyms: dipeptide export from lysosomal lumen; dipeptide export from lysosome; transmembrane dipeptide transport from lysosomal lumen to cytosol
Parent terms: is a peptide transport; is a transmembrane transport from lysosomal lumen to cytosol
